Disease: peritoneum cancer
Species: Rattus norvegicus
Database: Rat Genome Database disease ontology annotations
Description: An organ system cancer that is located in the peritoneum.
Identifier: DOID:1725
Synonyms: cancer of peritoneum
Parent terms: is a organ system cancer; is a Peritoneal Neoplasms
Child terms with annotated genes: peritoneal mesothelioma (4); peritoneal carcinoma (2)
Evidence codes: ISO sequence orthology

Genes annotated directly (3):
- Prg2 (proteoglycan 2, pro eosinophil major basic protein): severity, ISO PMID:28439450
- Gp1ba (glycoprotein Ib platelet subunit alpha): sexual dimorphism, ISO PMID:32724431
- Cebpb (CCAAT/enhancer binding protein beta): severity, ISO PMID:26514342

Further genes annotated to more specific terms (6):
- Bap1 (BRCA1 associated deubiquitinase 1)
- Lats1 (large tumor suppressor kinase 1)
- Lats2 (large tumor suppressor kinase 2)
- Mecom (MDS1 and EVI1 complex locus)
- Mlh1 (mutL homolog 1)
- Traf7 (TNF receptor associated factor 7)
